# N-(4-Methyl-thiazol-2-yl)-benzamide

Organism: Homo sapiens
Source: DSigDB
Evidence: ChEMBL activity

Targets (2):
- NPC1 (NPC intracellular cholesterol transporter 1): Potency 3981.1 nM
- RAB9A (RAB9A, member RAS oncogene family): Potency 3548.1 nM
